microRNA set: ZNF579
Species: Homo sapiens
Database: miEAA, NPInter mature

microRNAs (3):
hsa-miR-338-3p, hsa-miR-548s, hsa-miR-634
